Set: pla2g2a
Organism: Homo sapiens
Source: Harmonizome dataset GeneRIF Biological Term Annotations
Set type: biological term
Association: gene-biological term associations from literature-supported statements describing functions of genes
Measurement: association by literature curation
phospholipase A2, group IIA (platelets, synovial fluid). The protein encoded by this gene is a member of the phospholipase A2 family (PLA2). PLA2s constitute a diverse family of enzymes with respect to sequence, function, localization, and divalent cation requirements. This gene product belongs to group II, which contains secreted form of PLA2, an extracellular enzyme that has a low molecular mass and requires calcium ions for catalysis. It catalyzes the hydrolysis of the sn-2 fatty acid acyl ester bond of phosphoglycerides, releasing free fatty acids and lysophospholipids, and thought to participate in the regulation of the phospholipid metabolism in biomembranes. Several alternatively spliced transcript variants with different 5' UTRs have been found for this gene.[provided by RefSeq, Sep 2009] (NCBI Entrez Gene Database, 5320)

Genes (4):
- THRB (thyroid hormone receptor beta)
- PLA2G2A (phospholipase A2 group IIA)
- PLA2G3 (phospholipase A2 group III)
- PLA2G10 (phospholipase A2 group X)
